Organism: Drosophila melanogaster
Source: FlyEnrichr library GO Biological Process GeneRIF Predicted zscore
Set type: genes predicted for the term from their co-expression with genes already linked to it

Genes (46):
Arp2, Atg7, cathD, CG42637, CG6178, crq, Cul5, daw, Dp1, E23, eIF2gamma, eIF4E1, eIF4G1, et, fon, Gyc76C, Hira, Icmt, Ilp6, Indy, Ipk2, Khc, l(2)gd1, Lip4, msk,
Mtpalpha, Nap1, p38a, pelo, pes, pll, RecQ5, schlank, Sec15, Sec61alpha, shd, Shmt, sktl, Sply, Spn42Da, spz, srl, subdued, Tig, vig2, Wdr24

Gene list: lipid catabolic process (GO:0016042)
